# Ischemia

Organism: Rattus norvegicus
Source: miEAA, miRWalk Diseases mature

microRNAs (78):
rno-let-7a-5p, rno-let-7b-3p, rno-let-7b-5p, rno-let-7c-5p, rno-let-7d-3p, rno-let-7d-5p, rno-let-7e-3p, rno-let-7e-5p, rno-let-7f-5p, rno-let-7i-3p, rno-let-7i-5p, rno-miR-1-3p, rno-miR-100-5p, rno-miR-101a-3p, rno-miR-101b-3p, rno-miR-124-3p, rno-miR-125a-5p, rno-miR-129-5p, rno-miR-130a-3p, rno-miR-132-3p, rno-miR-134-5p, rno-miR-138-5p, rno-miR-139-5p, rno-miR-145-5p, rno-miR-150-5p,
rno-miR-181b-5p, rno-miR-185-5p, rno-miR-204-5p, rno-miR-21-5p, rno-miR-214-3p, rno-miR-215, rno-miR-218a-5p, rno-miR-223-3p, rno-miR-23a-3p, rno-miR-23b-3p, rno-miR-24-3p, rno-miR-25-3p, rno-miR-26b-5p, rno-miR-27a-3p, rno-miR-290, rno-miR-292-5p, rno-miR-293-5p, rno-miR-298-5p, rno-miR-29a-3p, rno-miR-29b-3p, rno-miR-29c-3p, rno-miR-301a-3p, rno-miR-30a-3p, rno-miR-30a-5p, rno-miR-30b-5p,
rno-miR-30c-5p, rno-miR-30e-5p, rno-miR-320-3p, rno-miR-322-5p, rno-miR-324-5p, rno-miR-327, rno-miR-328a-3p, rno-miR-331-3p, rno-miR-338-3p, rno-miR-342-3p, rno-miR-342-5p, rno-miR-34a-5p, rno-miR-374-5p, rno-miR-382-5p, rno-miR-383-5p, rno-miR-384-5p, rno-miR-409a-3p, rno-miR-485-5p, rno-miR-494-3p, rno-miR-497-5p, rno-miR-543-5p, rno-miR-664-3p, rno-miR-7a-5p, rno-miR-92a-3p, rno-miR-98-5p,
rno-miR-99a-5p, rno-miR-99b-5p, rno-miR-9a-5p
